Set: Constitutive Signaling By Ligand-Responsive EGFR Cancer Variants R-HSA-1236382
Species: Homo sapiens
Database: Enrichr library Reactome 2022
Set type: genes taking part in a curated pathway
Resource: https://reactome.org/download-data

Genes (18):
- CBL (Cbl proto-oncogene)
- CDC37 (cell division cycle 37, HSP90 cochaperone)
- EGF (epidermal growth factor)
- EGFR (epidermal growth factor receptor)
- GRB2 (growth factor receptor bound protein 2)
- HRAS (HRas proto-oncogene, GTPase)
- HSP90AA1 (heat shock protein 90 alpha family class A member 1)
- NRAS (NRAS proto-oncogene, GTPase)
- PIGU (phosphatidylinositol glycan anchor biosynthesis class U)
- PIK3CA (phosphatidylinositol-4,5-bisphosphate 3-kinase catalytic subunit alpha)
- PIK3R1 (phosphoinositide-3-kinase regulatory subunit 1)
- PLCG1 (phospholipase C gamma 1)
- RPS27A (ribosomal protein S27a)
- SHC1 (SHC adaptor protein 1)
- SOS1 (SOS Ras/Rac guanine nucleotide exchange factor 1)
- UBA52 (ubiquitin A-52 residue ribosomal protein fusion product 1)
- UBB (ubiquitin B)
- UBC (ubiquitin C)
